Vascular cell, Lung
Mus musculus, CellMarker 2.0

Papers: Integrated Single-Cell Atlas of Endothelial Cells of the Human Lung. Circulation 2021 (PMID 34030460)
Tissue: Lung
Condition: normal

Marker genes (4):
- Bmpr2 (bone morphogenetic protein receptor type 2): experiment (PMID 34030460)
- Adgrl4 (adhesion G protein-coupled receptor L4): experiment (PMID 34030460)
- Flt1 (FMS-like tyrosine kinase 1): experiment (PMID 34030460)
- Acvrl1 (activin A receptor, type II-like 1): experiment (PMID 34030460)
